Organism: Rattus norvegicus
Source: miEAA, GO Annotations indirect mature

microRNAs (1):
rno-miR-1-3p

microRNA set: cellular response to gonadotropin stimulus (GO:0071371)
